AUC codon-amino acid adaptor activity
Candida parapsilosis CDC317, Gene Ontology annotations

A triplet codon-amino acid adaptor activity that recognizes an AUC codon.

Identifier: GO:0033434
Synonyms: ATC codon-amino acid adaptor activity
Parent terms: is a triplet codon-amino acid adaptor activity
Aspect: molecular function
Evidence codes: ISM sequence model

Genes annotated directly (1):
- tI(GAU)1mt: enables, ISM PMID:9023104
